# 500 genes up-regulated by SARS-CoV-1 in Calu-3 cells from GSE148729 24h

Organism: Homo sapiens
Source: Enrichr library COVID-19 Related Gene Sets 2021
Set type: gene sets from coronavirus studies: infection signatures, host interactors and screen hits
Resource: https://maayanlab.cloud/covid19/

Genes (438):
AASS, ABCA12, ABCA5, ABL2, ABTB2, ACHE, ACTN2, ADAR, ADM, ADRB2, AFAP1, AFDN, AHR, AKAP8L, AMOTL2, ANKRD12, ANKRD33B, ANO9, AP5Z1, APOL1, APOL2, APOL3, APOL4, APOL6, ARAP2,
ARID3B, ARID4B, ARL14, ARL14EPL, ARL4A, ARRDC3, ARRDC4, ATF3, ATG2B, ATOSA, B3GNT5, B4GALT5, BACH2, BATF2, BAZ2B, BBC3, BIRC3, BLTP3A, BMP2, BRD2, BST2, BTN3A1, C3, CCDC117, CCL2,
CCL20, CCL5, CCNL1, CCNT2, CD274, CEACAM1, CEP350, CFAP54, CFB, CFH, CH25H, CHD2, CLK1, CLK4, CMPK2, CMTR1, COL11A2, COL16A1, COL7A1, CPEB2, CPEB3, CPEB4, CREB5, CSF1, CSF2,
CSRNP1, CX3CL1, CXCL1, CXCL10, CXCL11, CXCL2, CXCL3, CXCL8, CXCL9, CYLD, CYP1A1, CYP1B1, CYP2J2, DAPP1, DCLRE1C, DCP1A, DDIT3, DDX60, DDX60L, DENND4A, DHRS2, DHX58, DNAH17, DNAJA4, DNAJB4,
DTX3L, DUOX1, DUSP1, DUSP10, DUSP16, DUSP5, DUSP8, E2F7, EFNA1, EGR1, EGR2, EIF2AK2, EIF2AK3, EPC1, EPHA4, EPSTI1, ERN1, ERRFI1, ETS2, ETV7, FAS, FILIP1L, FLCN, FLRT3, FNIP1,
FOS, FOSB, FOXO1, FRYL, FST, FSTL3, FZD4, GBP1, GBP2, GBP3, GBP4, GBP5, GDF15, GEM, GLCCI1, GMPR, GPBP1, GPCPD1, GRIP2, HDAC9, HELZ2, HERC5, HERC6, HIVEP1, HIVEP2,
HLA-B, HLA-DOB, HLA-E, HLA-F, HRH1, HSH2D, HSPA6, HSPB8, ICAM1, IDO1, IER2, IER5, IFI16, IFI27, IFI35, IFI44, IFI44L, IFIH1, IFIT1, IFIT2, IFIT3, IFIT5, IFITM1, IFITM2, IFITM3,
IFNB1, IFNL1, IFNL2, IFNL3, IFNL4, IFRD1, IGF2, IKBKE, IKZF2, IKZF3, IL10RA, IL15RA, IL1A, IL32, IL6, INHBA, INO80, IRAK2, IRF1, IRF7, IRF9, ISG15, ISG20, ITGAM, ITPKC,
ITSN2, JAK2, JMJD1C, JUN, KDM2A, KDM6A, KDM6B, KLF10, KLF4, KLF6, KMO, KMT2C, KMT2E, KSR1, LAMP3, LAP3, LGALS9, LIF, LPIN2, LRRN3, LYST, MAFF, MAFG, MAP3K13, MAP3K8,
MAP4K3, MB21D2, MBD1, MED12L, MED13L, MICAL3, MMD2, MOV10, MT2A, MTMR3, MX1, MX2, MXD1, MYCBP2, MYD88, N4BP1, NAMPT, NAV2, NBPF26, NCOA7, NEDD4, NEURL3, NFAT5, NFKB1, NFKB2,
NFKBIA, NFKBIE, NFKBIZ, NKX3-1, NLRC5, NMI, NOCT, NPFFR2, NR3C1, NT5C3A, NUAK2, NUB1, OAS1, OAS2, OAS3, OASL, OGFR, OPTN, OTUD1, OVOL1, OXTR, PARP10, PARP12, PARP14, PARP8,
PARP9, PCLO, PDZD2, PELI1, PER1, PIEZO1, PIM1, PIM3, PIP5K1A, PLAAT4, PLAU, PLAUR, PLEKHA4, PLEKHG3, PLK3, PLPP3, PMAIP1, PML, PNPT1, PPARGC1A, PPM1K, PPP1R15A, PPP1R15B, PPP4R4, PRDM4,
PRKD2, PSMB8, PSMB9, PTGER4, PTGS2, PTX3, RASGEF1B, RASGRF2, RASGRP1, RASGRP3, RBM5, RCAN1, REL, RELB, REV3L, RICTOR, RIGI, RIPK2, RIPOR2, RND1, RNF19B, RNF213, RSAD2, RSRC2, RTL9,
RTP4, RUBCN, SAMD4A, SAMD9, SAMD9L, SAMHD1, SAT1, SBNO2, SCN3A, SEMA3A, SEMA7A, SERPINA6, SERPINB9, SETD5, SH2B3, SH3TC1, SHFL, SIPA1L2, SLC12A7, SLC15A3, SLC1A3, SLC25A25, SLC2A6, SLFN5, SMAD7,
SMCHD1, SMURF1, SNIP1, SOD2, SP100, SP110, SP140L, SQSTM1, STAT1, STAT2, STK10, STX19, STYK1, SYNE1, SYNPO, TANK, TAP1, TAP2, TBC1D22B, TDRD7, TENT5A, TEP1, TET2, TGIF2, THEMIS2,
THSD7A, TICAM1, TIPARP, TLK2, TLR3, TMEM140, TMEM62, TNF, TNFAIP2, TNFAIP3, TNFRSF10B, TNFRSF9, TNFSF10, TNFSF15, TOGARAM1, TP53BP2, TRAF1, TRAFD1, TRANK1, TRIM14, TRIM21, TRIM22, TRIM25, TRIM26, TRIM38,
TRIM5, TRIM56, TSC22D2, TXNIP, UBA7, UBE2L6, UBR1, USP18, USP25, USP36, VDR, WARS1, WDR74, WFDC5, WHAMM, XAF1, XRN1, ZBP1, ZBTB20, ZC3H12A, ZC3H12C, ZC3HAV1, ZCCHC2, ZEB2, ZFP36,
ZNF217, ZNF267, ZNF274, ZNF292, ZNF335, ZNF433, ZNF436, ZNF441, ZNF462, ZNF473, ZNF627, ZNF697, ZNFX1

Study: GSE148729
